Organism: Homo sapiens
Source: DisGeNET, all sources
Class: Disease or Syndrome

Score below 0.1, mostly text-mined (6):
- MCDR1
- IMPG1 (interphotoreceptor matrix proteoglycan 1)
- ELOVL4 (ELOVL fatty acid elongase 4)
- PBCRA1
- RIMS1 (regulating synaptic membrane exocytosis 1)
- PRDM13 (PR/SET domain 13)

Disease: CHORIORETINAL ATROPHY, PROGRESSIVE BIFOCAL
UMLS: C1833321
